microRNA set: prostate gland growth (GO:0060736)
Species: Homo sapiens
Database: miEAA, GO Annotations indirect mature

microRNAs (60):
hsa-miR-1197, hsa-miR-1233-3p, hsa-miR-124-5p, hsa-miR-1266-5p, hsa-miR-1271-3p, hsa-miR-1275, hsa-miR-130b-3p, hsa-miR-1343-5p, hsa-miR-149-5p, hsa-miR-191-5p, hsa-miR-1972, hsa-miR-199a-5p, hsa-miR-199b-5p, hsa-miR-19a-3p, hsa-miR-19b-3p, hsa-miR-210-3p, hsa-miR-214-5p, hsa-miR-216a-5p, hsa-miR-23a-3p, hsa-miR-23b-3p, hsa-miR-24-3p, hsa-miR-27a-3p, hsa-miR-27b-3p, hsa-miR-324-3p, hsa-miR-335-5p,
hsa-miR-339-5p, hsa-miR-3664-3p, hsa-miR-3689d, hsa-miR-377-3p, hsa-miR-4302, hsa-miR-4447, hsa-miR-4472, hsa-miR-4518, hsa-miR-4525, hsa-miR-4665-5p, hsa-miR-4723-5p, hsa-miR-4783-3p, hsa-miR-5010-5p, hsa-miR-5196-3p, hsa-miR-550a-3-5p, hsa-miR-550a-5p, hsa-miR-550b-2-5p, hsa-miR-5680, hsa-miR-5698, hsa-miR-6134, hsa-miR-615-3p, hsa-miR-625-5p, hsa-miR-648, hsa-miR-6514-3p, hsa-miR-6749-3p,
hsa-miR-6799-5p, hsa-miR-6806-5p, hsa-miR-6811-3p, hsa-miR-6825-5p, hsa-miR-6827-5p, hsa-miR-6851-5p, hsa-miR-6870-5p, hsa-miR-7111-5p, hsa-miR-92a-2-5p, hsa-miR-939-5p
